PMC3431702 F7
Homo sapiens, Enrichr library PFOCR Pathways 2023

Study: PMC3431702
Set type: genes read from a pathway figure of a published paper
Resource: https://pfocr.wikipathways.org/

Genes (15):
- TLR6 (toll like receptor 6)
- TLR5 (toll like receptor 5)
- TLR8 (toll like receptor 8)
- TNF (tumor necrosis factor)
- TLR3 (toll like receptor 3)
- IRAK1 (interleukin 1 receptor associated kinase 1)
- TBK1 (TANK binding kinase 1)
- MYD88 (MYD88 innate immune signal transduction adaptor)
- TLR2 (toll like receptor 2)
- IRF3 (interferon regulatory factor 3)
- TRAF6 (TNF receptor associated factor 6)
- TLR1 (toll like receptor 1)
- TLR9 (toll like receptor 9)
- TLR4 (toll like receptor 4)
- TLR7 (toll like receptor 7)
